DGIdb Drug Targets 2026
Organism: Homo sapiens
Source: Harmonizome
Sets of proteins targeted by drugs by data aggregation

MRS923: ADORA2A
DARBUFELONE: ALOX5, PTGER2
KIN-8741: MET
TP-472: BRD7, BRD9
PD173955: ABL1
MRS1042: ADORA3, ADORA2A
NEUROPROTECTIVE AGENT: BAX, NFE2L2
MZ1: BRD4
ACIVICIN: GGCT, TGM2, MYC, AR
  An L-alpha-amino acid that is L-alanine in which the methyl group is replaced by a (5S)-3-chloro-4,5-dihydro-1,2-oxazol-5-yl group. A glutamine analogue antimetabolite, it interferes with glutamate metabolism and several glutamate-dependent synthetic enzymes. It is obtained as a fermentation product of Streptomyces sviceus bacteria. (Chemical Entities of Biological Interest Ontology, CHEBI_74545)
ORTATAXEL: BCL2, TNF, TUBB1
DODINE: AR
NAVARIXIN: MADCAM1, CXCR1, CXCR2
LEVALBUTEROL TARTRATE: ADRB2
FICONALKIB: ALK
RIVASTIGMINE: BCHE, ACHE, PRKCE, APOE, CHRNA7
ECHOTHIOPHATE IODIDE: BCHE, ACHE
NI-57: BRD1, BRPF3, BRPF1
ARCAINE: ASIC3
MEPOLIZUMAB: FIP1L1, IL5, PDGFRA, ADRB2
FIRSOCOSTAT: ACACA, ACACB
PIRENPERONE: ARSA, HTR7, DRD1, KCNH2
PYRIDABEN: NR2F2, GALR3, NFE2L2, AR
  A pyridazinone that has formula C19H25ClN2OS. (Chemical Entities of Biological Interest Ontology, CHEBI_38626)
NICORANDIL: ABCC9, KCNJ11, G6PD, CYP2C9, CYP2C19
CAMPHOR OIL: TRPV1, ESR1, ALDH1A1
GANDOTINIB: JAK2, JAK3
FADOLMIDINE: ADRA2A, ADRA2C
BETAMETHASONE BUTYRATE PROPIONATE: AR
BIIB068: MAP3K19, BTK, JAK2
CJ13610: ALOX5
RX821002: ADRA2A, ADRA2B, ADRA2C
